sex determination
Rattus norvegicus, Gene Ontology annotations

Any process that establishes and transmits the specification of sexual status of an individual organism.

Identifier: GO:0007530
Parent terms: is a developmental process involved in reproduction
Child terms with annotated genes: mating type determination (1); primary sex determination (2); germ-line sex determination (3); somatic sex determination (2); female sex determination (2); male sex determination (22)
Aspect: biological process
Evidence codes: IBA biological aspect of ancestor; IEA electronic annotation; ISO sequence orthology; ISS sequence or structural similarity

Genes annotated directly (9):
- Sry3b2 (sex-determining region Y protein 3B2): acts upstream of or within, ISO | involved in, ISO
- Nr5a1 (nuclear receptor subfamily 5, group A, member 1): involved in, ISS; IEA; ISO
- Sry (sex determining region Y): acts upstream of or within, ISO | involved in, ISO
- Amh (anti-Mullerian hormone): involved in, ISO
- Wt1 (WT1 transcription factor): acts upstream of or within, ISO | involved in, ISS; ISO
- Tcf21 (transcription factor 21): acts upstream of or within, ISO | involved in, ISS
- Sox3 (SRY-box transcription factor 3): involved in, ISO
- Nr0b1 (nuclear receptor subfamily 0, group B, member 1): acts upstream of or within, ISO | involved in, IBA
- Cited2 (Cbp/p300 interacting transactivator with ED-rich tail 2): involved in, ISO

Further genes annotated to more specific terms (22):
- Insr (insulin receptor)
- Dmrt1 (doublesex and mab-3 related transcription factor 1)
- Igf1r (insulin-like growth factor 1 receptor)
- Six4 (SIX homeobox 4)
- Sry3 (sex-determining region Y protein 3)
- Ptgdrl1 (prostaglandin D2 receptor-like 1)
- Sf1 (splicing factor 1)
- Fgf9 (fibroblast growth factor 9)
- Ar (androgen receptor)
- Gnrh1 (gonadotropin releasing hormone 1)
- Dhh (desert hedgehog signaling molecule)
- Sry4 (sex-determining region Y protein 4)
- Sox9 (SRY-box transcription factor 9)
- Wnt4 (Wnt family member 4)
- Map3k4 (mitogen activated protein kinase kinase kinase 4)
- Sry2 (sex-determining region Y protein 2)
- Insrr (insulin receptor-related receptor)
- LOC134484451 (sex-determining region Y protein-like)
- Ahr (aryl hydrocarbon receptor)
- Foxl2 (forkhead box L2)
- Ptgdr (prostaglandin D2 receptor)
- Tmem184a (transmembrane protein 184A)
